# Cell Morphogenesis Involved in Neuron Differentiation (GO:0048667)

Organism: Homo sapiens
Source: Enrichr library GO Biological Process 2026
Set type: genes annotated to a Gene Ontology biological process
Resource: http://www.geneontology.org/

Genes (94):
TAOK2, PLPPR4, ABITRAM, SDC2, S100B, CDHR1, USH1C, CDHR2, DCC, MEF2A, MAPK8IP2, SLITRK1, RAB10, NEFH, SHTN1, LLGL1, SMN1, S100A6, PAK3, APBB1, DVL1, ISL1, PAX2, CTNNA2, SLITRK5,
AFG3L2, CNTN4, KLF7, NTNG1, ACTL8, BRSK2, MAP1A, CELSR3, TMEM106B, MAP1S, ACTBL2, RAB8A, RYK, ACTB, MFSD2A, MAP1B, APLP1, MAP2, CCK, SPTBN4, ANK3, TRIM46, SLITRK2, WNT7A, PARD6B,
BTBD3, PARD3, MAP6, DSCAML1, CELSR1, APP, SPG11, SLITRK3, POTEE, DRD2, FARP1, FGFR2, DOCK7, BRSK1, CFAP418, OPHN1, SLITRK6, ACTG1, CDK5, ATL1, LRP4, POTEI, DCHS2, ADGRB1, TBCD,
BAIAP2, UNK, TMEM216, MEF2C, RB1, MINK1, POTEF, POU4F1, POTEJ, FAT4, ISL2, NTNG2, NRCAM, ZDHHC17, RAB3A, SLITRK4, APLP2, SSNA1, CELSR2
